Organism: Homo sapiens
Source: Harmonizome dataset ClinVar Gene-Phenotype Associations 2025
Set type: phenotype
Association: gene-phenotype associations by crowd-sourced curation
Measurement: genetic association by literature curation

Genes (27):
AHI1, ANKS6, BBS9, CEP164, CEP290, CEP83, CPLANE1, DCDC2, EVC, FTO, GLIS2, IFT140, INVS, IQCB1, KAT6B, MAPKBP1, MKKS, NEK8, NPHP1, NPHP3, NPHP4, RMND1, RPGRIP1L, TMEM67, TTC21B,
WDR19, ZNF423

Gene set: Nephronophthisis
An autosomal recessive disease that is characterized by a chronic tubulointerstitial nephritis that progress to terminal renal failure during the second decade (juvenile form) or before the age of 5 years (infantile form) resulting from dysfunction of ciliary proteins (ciliopathy). (Human Disease Ontology, DOID_12712)
Link: https://www.ncbi.nlm.nih.gov/medgen/146912
